# chap rna

Organism: Homo sapiens
Source: Enrichr library Enrichr Users Contributed Lists 2020
Set type: gene lists contributed by users
Resource: https://maayanlab.cloud/Enrichr

Genes (582):
NAAA, DAZ4, NR4A2, CORO2B, TULP4, FAT4, SIRT7, MDH1B, KCNH6, CXXC4, SPIDR, ANKS1B, CNBD1, DAZ1, CENPI, MYO1H, LILRB2, AFF2, LRIG3, TRAPPC8, CDC7, CTBS, ABHD11, KRTAP9-3, ATP6V1E1,
CAPRIN1, CEP112, ATRN, FABP5, FAM181A, LRRK1, KRABD5, COG3, RPS3, CENPH, SEMA4A, CALM2, SLITRK5, CD226, GRB10, RPGRIP1L, DERL2, ATP10B, ZNF679, CDS1, RBBP4, QRSL1, KRTAP9-2, TLE4, MSI2,
DHRS3, CD3G, KRTAP9-8, GRIA3, B3GNT6, UBE2E3, PRUNE2, DAZ2, PCDH1, LILRA4, RBM26, RBMS1, MAP3K7CL, RBM47, MMEL1, SSBP3, MAP7D1, PLCXD3, ACSL1, PPFIA2, DARS2, ZFHX3, DAZL, PASD1, SIGLEC10,
DLG1, CALCR, FEZ2, LYPLA1, NEMF, SBSPON, MRPL44, ATP11B, PCDH15, EML6, ATP6V1D, DBT, TMPRSS11A, UAP1, UNC13B, IPO5, PAK4, PEX1, NDUFS2, INSR, PELI2, CACNB4, FAH, CEP170B, COPS8,
EFHC1, ARID4B, RNF111, CMPK1, SMARCA2, CENPK, TMEM150A, ARL8B, ADAMTS19, ATL2, SLC39A14, MARCO, SLC25A35, GALNT1, ASAH1, CEP350, PCP2, C2CD5, LILRA1, TSPAN10, DDX43, BCR, PPM1B, EPS15, COL17A1,
ADARB1, SSBP2, REXO4, MBTD1, TIMP1, PLEKHA5, COA6, MMP16, HSPBP1, NMBR, POU5F1B, RAPGEFL1, DENND1B, ZNF486, COQ10B, SULT1C3, SESN2, UBE2U, ARNT2, SLC38A9, XDH, MED31, SIGIRR, ZDHHC12, MRAS,
ZRSR2P1, SEC31A, TPSB2, BCLAF1, NT5DC2, RPL21, PLCZ1, CCDC62, TRAPPC13, SACK1G, PTF1A, UGT2B11, KRTAP9-7, TSEN54, PSME4, HAAO, COPG2, SMAD9, LLPH, CHD9, NSD1, CHRM3, SIX4, SLC48A1, PRR3,
LXN, LLGL2, DTX1, ACSM2A, AP3B2, ATXN2, MAGI1, VPS8, RASSF2, GFRA1, TCTN2, SURF6, TMC8, ANO2, ZRSR2, TRAF4, DROSHA, ABL2, LILRA3, RNGTT, ITPR1, SKOR2, OR4D1, SLFN14, TUBE1,
RMDN1, RDH13, TCAF2C, EHHADH, CNOT6, ITGA2, GOT2, SOS2, HDAC9, ARHGEF37, GPR141, PTH2R, TMEM87B, CFI, TMEM184A, MYL7, BCL2L14, GXYLT2, RHBG, KRT6C, ARB2A, COPS2, SLITRK3, FNBP4, AP3B1,
SLC9A2, LILRA6, RPL30, COL12A1, SPEF2, FRG1, RPS2, ADAMTS3, TSPAN11, RIPPLY2, MED22, BTBD7, SPATA32, EPHA7, MTIF2, LRP12, CLTC, WDR36, FRMD3, GALNT10, CWC27, SPAG1, KRT6B, LTA, WWP1,
PTPN3, PALB2, NADK2, GTSE1, PPP1R36, ZNF506, WWOX, MAGI3, RSF1, GNL1, ACTN1, UCHL5, ZNF722, DNAJC7, CEBPZ, COQ3, E2F7, GALK2, SCHIP1, REL, IRF8, TAX1BP3, HIBCH, SLC7A5, DCC,
CCS, GTSF1, TRMT11, SDHA, HAO1, TOP3A, BMP5, BIN2, LMBR1L, IDO2, EML5, SORT1, SYT9, TSGA10, RBM5, ZFYVE1, COL11A1, USP40, FGD6, UGT2B10, PPP1R21, CPNE4, PRDM10, RBFOX1, CPLX4,
SLC22A2, CTCFL, ADGRE5, XPNPEP1, ACSM2B, CMC1, PRR14, AQP6, RHBDD1, EHBP1, CBR4, TM7SF3, RFC3, KIAA0753, ZNF462, PSMB6, HORMAD1, ZBTB25, CCHCR1, ZNF143, HSDL2, CADM1, MCU, STRA8, ZZEF1,
ATXN7L1, AGFG2, TMED6, USP24, MSR1, NSUN2, CASD1, KRTAP9-4, SLC11A2, SLC2A9, NKX2-5, TPSG1, YTHDC2, SAP30, POSTN, PPWD1, PLS1, PDE8B, ODF2, MTMR6, WDFY4, CLASP2, LIG1, POU5F1, DAZ3,
HNRNPK, BIRC2, CACNB2, DHRS4L2, YWHAQ, TAF1B, USP9X, GORAB, RB1CC1, ING3, TDRD1, DISC1, COL27A1, FGA, PRKAB2, NRP1, DNAJB7, CDH13, RBM34, COL4A1, DSC2, ABCB5, OTUD4, PXDN, HS3ST5,
GPAT2, CWF19L2, PC, ACADSB, SIGLEC11, SLC9B1, CNBP, LUC7L2, RAB19, ATG2B, UBXN7, FUT9, CCR5, PARD3, SERPINB7, EXOSC2, UGT2B15, ANKRD24, GPHRA, MYO5C, EPYC, KCNMB3, STRBP, ZCRB1, CNOT10,
ELMO1, PDE6C, FGFR1OP2, LTA4H, TCAF2, HDAC7, KRTAP9-9, HEXB, GABRA4, CACNG5, SEC24D, LDLRAD4, BCL6B, DHRS4L1, UBE3A, ALPK1, CPA4, UGT2B17, PCCB, TPSAB1, ABCF3, PIWIL2, FUBP3, STK17B, PTPRN2,
SMS, CORIN, RGCC, TNNI3K, ZNF804B, PLA2G4A, CACNA1H, EXO5, MIER1, CHST9, TCP11L2, PLEKHG1, BDP1, PRMT3, CTHRC1, LILRB1, GPRC5D, PRPS1, ANGPT1, PRR32, FABP5P3, FAM3C, SENP7, ARF3, ZNF780A,
LSS, UBE3C, PREPL, DHRS7, NUCLEOLIN, FPGT-TNNI3K, RNPC3, ECI2, ASPSCR1, COMMD10, BCKDHB, SYNGR1, TAP1, TRAPPC9, DHRS4, ARHGEF6, ANKRD13A, MRPS5, SEMA6D, GPHRB, PYROXD1, ELF2, PTGES2, FSIP1, KRT6A,
LACTB2, SULT1C4, CD2AP, RPP14, UGT2B7, PIR, CCDC117, OR1N2, TAP2, STMN1, RECQL, SYNDIG1L, GFRAL, RBMX, RRM2B, SLC2A14, MAPDA, EEA1, PARPBP, OR1C1, AP1S3, WIPF1, UGT2B28, SERGEF, UGT2B4,
SIGLEC16, ANKRD45, LILRA2, AVIL, MANEA, PFAS, CREB3L2, MCOLN3, RCOR3, SDC4, ARRDC4, TRPS1, LOXHD1, PRKRA, SMC6, DCAKD, ADAD2, ZNF735, SCG3, GLT1D1, SLC22A1, LUC7L3, KIRREL2, SLC11A1, DEGS2,
CPS1, CCDC159, DLC1, ZNF385B, NUDT14, FSTL4, ASIC2, DPYD, CDKL1, STK32C, EVC, ADGRE2, WDR75, LRCH1, ADAMTSL1, CDC6, CFDP1, PPIL3, RRAGD, CATSPER2, NOSTRIN, ELOVL4, COX15, CSNK1G2, PLA2R1,
SHF, ACER3, NFKBIZ, KRTAP9-6, SEC23A, LILRB5, DZIP3, SLC3A2, SLC2A3, C5, SYPL1, SMR3B, PDE9A, MTMR1, CSNK2B, ASRGL1, PRRC2C, GIPR, ATXN3, UBXN2B, RASAL3, ATP6V1B2, RPP30, SFRP1, SEMA3C,
WDR46, RIMS2, DCTD, TMPRSS11D, TEX101, P4HA3, MYH15
